GO term: positive regulation of amoeboid sperm motility
Species: Caenorhabditis elegans
Database: Gene Ontology annotations
Description: Any process that activates or increases the frequency, rate or extent of amoeboid sperm motility.
Identifier: GO:1905418
Synonyms: positive regulation of ameboid sperm motility; positive regulation of ameboid sperm movement; positive regulation of amoeboid sperm movement; up regulation of ameboid sperm motility; up regulation of ameboid sperm movement; up regulation of amoeboid sperm motility
Parent terms: is a regulation of amoeboid sperm motility; is a positive regulation of cell motility; is a positive regulation of reproductive process
Regulates: positively regulates amoeboid sperm motility
Aspect: biological process
Evidence codes: IMP mutant phenotype

Genes annotated directly (1):
- snf-10 (Transporter): involved in, IMP PMID:24929237
